Organism: Pseudomonas aeruginosa PAO1
Source: Gene Ontology annotations
Aspect: molecular function
Evidence codes: IBA biological aspect of ancestor; IEA electronic annotation

Genes annotated directly (3):
- dnaB: enables, IEA; IBA
- PA1045: enables, IEA
- recD (exodeoxyribonuclease V subunit alpha): enables, IEA; IBA

GO term: 5'-3' DNA helicase activity
Unwinding a DNA helix in the 5' to 3' direction, driven by ATP hydrolysis.
Identifier: GO:0043139
Synonyms: 5' to 3' DNA helicase activity; ATP-dependent 5' to 3' DNA helicase activity; ATP-dependent 5'-3' DNA helicase activity
Parent terms: is a DNA helicase activity
